# PMC3430588-1477-3155-10-16-S2.pdf-5-TTBK1 TTBK1

Organism: Homo sapiens
Source: Enrichr library Rummagene kinases
Set type: gene sets mined from supplementary tables of open-access papers
Resource: https://rummagene.com/

Genes (19):
- B3GALT4 (beta-1,3-galactosyltransferase 4)
- DLX4 (distal-less homeobox 4)
- FGFR3 (fibroblast growth factor receptor 3)
- GABRE (gamma-aminobutyric acid type A receptor subunit epsilon)
- HOXA13 (homeobox A13)
- HOXC9 (homeobox C9)
- ID2 (inhibitor of DNA binding 2)
- KLRC1 (killer cell lectin like receptor C1)
- KLRC4 (killer cell lectin like receptor C4)
- LMO1 (LIM domain only 1)
- MCM7 (minichromosome maintenance complex component 7)
- NDE1 (nudE neurodevelopment protein 1)
- PGM5 (phosphoglucomutase 5)
- PRRX2 (paired related homeobox 2)
- RASD2 (RASD family member 2)
- REEP2 (receptor accessory protein 2)
- SKIDA1 (SKI/DACH domain containing 1)
- SLC45A3 (solute carrier family 45 member 3)
- SVOPL (SVOP like)

Study: PMC3430588
